Organism: Mus musculus
Source: Alliance of Genome Resources curated wild-type expression
Aspect: anatomical structure
Further genes annotated only to more specific terms: 319

Genes expressed here (6):
- Nkx1-2 (NK1 homeobox 2): (TS17, RNA in situ) PMID:30201686
- Pacrg (PARK2 co-regulated): (TS11, RNA in situ) PMID:23351225
- T (brachyury, T-box transcription factor T): (TS11, RNA in situ) PMID:11412024; (TS11, knock-in reporter) PMID:31189761
- Sox17 (SRY (sex determining region Y)-box 17): (TS11, knock-in reporter) PMID:31189761
- Col2a1 (collagen, type II, alpha 1): (TS21, RNA in situ) PMID:18680740; (TS18, RNA in situ) PMID:18680740; 1 more
- Tgfb2 (transforming growth factor, beta 2): (TS14, RNA in situ) PMID:7485998

Structure: chordamesoderm
Identifier: EMAPA:37988
Parent terms: part of axial mesoderm
Child terms with annotated genes: notochordal plate (34); notochordal process (15); notochord (309)
